GO term: neurofilament cytoskeleton organization
Species: Mus musculus
Database: Gene Ontology annotations
Description: A process that is carried out at the cellular level which results in the assembly, arrangement of constituent parts, or disassembly of cytoskeletal structures comprising neurofilaments and their associated proteins.
Identifier: GO:0060052
Synonyms: neurofilament cytoskeleton organisation
Parent terms: is a intermediate filament cytoskeleton organization
Aspect: biological process
Evidence codes: IGI genetic interaction; IMP mutant phenotype

Genes annotated directly (11):
- Atp8a2 (ATPase, aminophospholipid transporter-like, class I, type 8A, member 2): involved in, IMP PMID:22912588
- Arhgef28 (Rho guanine nucleotide exchange factor 28): acts upstream of or within, IMP PMID:16236762
- Cln8 (CLN8 transmembrane ER and ERGIC protein): acts upstream of or within, IMP (occurs in motor neuron; occurs in spinal cord) PMID:2061715
- Ina (internexin neuronal intermediate filament protein, alpha): acts upstream of or within, IGI with Nefl (occurs in neuron; occurs in optic nerve) PMID:10350642
- Atf2 (activating transcription factor 2): involved in, IMP PMID:21533046
- Nefh (neurofilament, heavy polypeptide): acts upstream of or within, IGI with Nefl (occurs in neuron; occurs in spinal cord) PMID:10461886; IGI with Nefm (occurs in neuron; occurs in spinal cord) PMID:10461886; IMP (occurs in peripheral nervous system neuron; occurs in phrenic nerve) PMID:20633607
- Sod1 (superoxide dismutase 1, soluble): acts upstream of or within, IGI with Nefl (occurs in motor neuron; occurs in spinal cord ventral horn) PMID:11343650; IMP (occurs in motor neuron; occurs in spinal cord ventral horn) PMID:11343650
- Vps54 (VPS54 GARP complex subunit): acts upstream of or within, IMP (occurs in motor neuron; occurs in spinal cord) PMID:11493023
- Ndel1 (nudE neurodevelopment protein 1 like 1): acts upstream of or within, IMP PMID:15208636
- Nefm (neurofilament, medium polypeptide): acts upstream of or within, IGI with Nefh (occurs in neuron; occurs in spinal cord) PMID:10461886; IGI with Nefl (occurs in neuron; occurs in spinal cord) PMID:10461886; IMP (occurs in CNS neuron (sensu Vertebrata); occurs in spinal cord) PMID:9566972; IMP (occurs in peripheral nervous system neuron; occurs in sciatic nerve) PMID:9566972
- Nefl (neurofilament, light polypeptide): acts upstream of or within, IGI with Ina (occurs in neuron; occurs in optic nerve) PMID:10350642; IGI with Nefh (occurs in neuron; occurs in spinal cord) PMID:10461886; IGI with Nefm (occurs in neuron; occurs in spinal cord) PMID:10461886; IGI with Sod1 (occurs in motor neuron; occurs in spinal cord ventral horn) PMID:11343650; 5 more
